Organism: Homo sapiens
Source: DSigDB
Evidence: approved drug, PubChem bioassay activity

Targets (4):
- ESR1 (estrogen receptor 1): Potency 4.7308 uM
- TDP1 (tyrosyl-DNA phosphodiesterase 1): Potency 26.6086 uM
- NR3C1 (nuclear receptor subfamily 3 group C member 1): Potency 0.0425 uM; Ratio Potency (uM) 0.0425266 uM; Ratio Potency (uM) 0.0448597 uM
- AR (androgen receptor): Ratio Potency (uM) 0.0162927 uM; Potency 0.019 uM; Ratio Potency (uM) 0.0205113 uM; Potency 0.0531 uM

Compound: fludrocortisone
